Set: GOBP_EXTRAEMBRYONIC_MEMBRANE_DEVELOPMENT
Species: Mus musculus
Database: MSigDB 2026.2.Mm, GO biological process
Description: extraembryonic membrane development
Exact source: GO:1903867

Members (14):
- Bmp5 (bone morphogenetic protein 5)
- Tmed2 (transmembrane p24 trafficking protein 2)
- Dnajb6 (DnaJ heat shock protein family (Hsp40) member B6)
- Map3k4 (mitogen-activated protein kinase kinase kinase 4)
- Taf10 (TATA-box binding protein associated factor 10)
- Ascl2 (achaete-scute family bHLH transcription factor 2)
- Paxip1 (PAX interacting (with transcription-activation domain) protein 1)
- Bmp7 (bone morphogenetic protein 7)
- Gm42742
- E2f8 (E2F transcription factor 8)
- Htra1 (HtrA serine peptidase 1)
- Fzd5 (frizzled class receptor 5)
- E2f7 (E2F transcription factor 7)
- Dnmt3l (DNA methyltransferase 3-like)
